GO term: mitochondrial small ribosomal subunit
Species: Caenorhabditis elegans
Database: Gene Ontology annotations
Description: The smaller of the two subunits of a mitochondrial ribosome.
Identifier: GO:0005763
Synonyms: mitochondrial ribosomal small subunit complex; mitochondrial ribosomal SSU complex
Parent terms: is a organellar small ribosomal subunit; is a mitochondrial protein-containing complex; part of mitochondrial ribosome
Aspect: cellular component
Evidence codes: IBA biological aspect of ancestor; IEA electronic annotation; ISS sequence or structural similarity

Genes annotated directly (19):
- mrps-10 (Small ribosomal subunit protein uS10m): part of, IEA
- mrps-7 (Small ribosomal subunit protein uS7m): part of, ISS; IBA
- mrps-17 (Small ribosomal subunit protein uS17m): part of, IEA; IBA; ISS PMID:11402041
- mrps-6 (Small ribosomal subunit protein bS6m): part of, IBA; ISS PMID:11402041
- mrps-5 (Small ribosomal subunit protein uS5m): part of, ISS; IBA; IEA
- mrps-25 (Small ribosomal subunit protein mS25): part of, ISS; IBA
- mrps-16 (Small ribosomal subunit protein bS16m): part of, ISS; IBA; ISS PMID:11402041
- mrps-2 (Small ribosomal subunit protein uS2m): part of, IBA; IEA; ISS PMID:11402041
- mrps-31 (Small ribosomal subunit protein mS31): part of, IEA
- mrps-24 (Small ribosomal subunit protein uS3m): part of, ISS
- mrps-26 (Small ribosomal subunit protein mS26): part of, IEA; IBA
- mrps-21 (Mitochondrial Ribosomal Protein, Small): part of, ISS PMID:11402041
- mrps-18A (28S ribosomal protein S18a, mitochondrial): part of, IBA; ISS PMID:11402041
- mrps-12 (Small ribosomal subunit protein uS12m): part of, ISS PMID:11402041
- mrps-15 (Small ribosomal subunit protein uS15m): part of, ISS; IBA; ISS PMID:11402041
- mrps-23 (Small ribosomal subunit protein mS23): part of, ISS
- mrps-18B (28S ribosomal protein S18-2, mitochondrial): part of, IBA; ISS PMID:11402041
- mrps-14 (Small ribosomal subunit protein uS14m): part of, ISS; IBA
- mrps-11 (Ribosomal protein S11): part of, IBA; ISS PMID:11402041

Genes annotated directly: part of, IBA (8):
- mrps-18.C (28S ribosomal protein S18c, mitochondrial)
- mrps-34 (Mitochondrial Ribosomal Protein, Small)
- mrps-28 (Mitochondrial Ribosomal Protein, Small)
- metl-17 (Methyltransferase-like protein 17, mitochondrial)
- mrps-22 (Mitochondrial Ribosomal Protein, Small)
- mrps-35 (Small ribosomal subunit protein mS35 mitochondrial conserved domain-containing protein)
- mrps-9 (Small ribosomal subunit protein uS9m)
- dap-3 (Small ribosomal subunit protein mS29)
